Set: digestive tract morphogenesis (GO:0048546)
Species: Caenorhabditis elegans
Database: WormEnrichr library GO Biological Process GeneRIF
Set type: genes linked to the term through PubMed papers that mention both

Genes (75):
- ceh-19 (Homeobox protein ceh-19)
- xbp-1 (X-box-binding protein 1)
- ins-7 (Insulin-like peptide 7;putative insulin-like peptide beta-type 4)
- ubc-18 (Ubiquitin-conjugating enzyme E2 ubc-18)
- ins-4 (putative insulin-like peptide beta-type 1)
- daf-2 (Insulin-like receptor subunit beta;Protein kinase domain-containing protein;receptor protein-tyrosine kinase)
- ins-1 (Insulin-like peptide INSL5)
- set-2 (Histone-lysine N-methyltransferase set-2)
- atfs-1 (Stress activated transcription factor atfs-1)
- elt-7 (Transcription factor elt-7)
- vang-1 (Vang-like protein)
- sup-37 (C2H2-type domain-containing protein)
- pop-1 (Protein pop-1)
- agef-1 (SEC7 domain-containing protein)
- ceh-13 (Homeobox protein ceh-13)
- vpr-1 (Major sperm protein)
- age-1 (Phosphatidylinositol 3-kinase age-1)
- cpz-1 (Cathepsin Z-1)
- che-1 (C2H2-type domain-containing protein;Transcription factor che-1)
- elt-2 (Transcription factor elt-2)
- src-1 (Tyrosine protein-kinase src-1)
- daf-16 (Forkhead box protein O)
- ten-1 (EGF-like domain-containing protein;Teneurin-1;Tox-GHH domain-containing protein)
- daf-12 (Nuclear hormone receptor HR3;Nuclear hormone receptor family member daf-12)
- rft-1 (Riboflavin transporter rft-1)
- rft-2 (Riboflavin transporter;Riboflavin transporter rft-2)
- tbx-2 (T-box protein 2)
- fbl-1 (Fibulin-1)
- mir-71 (ncRNA)
- mab-3 (Protein male abnormal 3)
- wts-1 (Serine/threonine-protein kinase WARTS homolog)
- hpl-1 (Chromobox protein homolog hpl-1)
- src-2 (Tyrosine protein-kinase src-2)
- ifc-2 (IF rod domain-containing protein;Intermediate Filament, C;Intermediate filament protein ifc-2)
- vha-8 (V-type proton ATPase subunit E)
- par-3 (PDZ domain-containing protein;Partitioning defective protein 3)
- arf-5 (ADP-ribosylation factor)
- nfyc-1 (Nuclear transcription factor Y subunit nfyc-1)
- apg-1 (AP-1 complex subunit gamma)
- cdc-25.1 (M-phase inducer phosphatase cdc-25.1)
- unc-94 (Tropomodulin)
- cgt-3 (Ceramide glucosyltransferase 3)
- klf-3 (Kruppel-like factor 3)
- cgt-2 (Ceramide glucosyltransferase 2)
- hlh-6 (Helix-loop-helix protein 6)
- skn-1 (BZIP domain-containing protein;Protein skinhead-1)
- eps-8 (SAM domain-containing protein;SH3 domain-containing protein)
- pad-2 (GDP-fucose protein O-fucosyltransferase 2)
- rpn-10 (26S proteasome non-ATPase regulatory subunit 4)
- let-7 (ncRNA)
- pho-1 (Intestinal acid phosphatase)
- tmc-1 (Transmembrane channel-like protein 1)
- sma-1 (Spectrin beta chain)
- pha-1 (F-box domain-containing protein;FTH domain-containing protein)
- hlh-8 (Twist-related protein)
- ast-1 (Transcription factor ast-1)
- lag-1 (Suppressor of hairless protein homolog)
- cgt-1 (Ceramide glucosyltransferase 1)
- daf-28 (uncharacterized protein)
- lin-35 (Retinoblastoma-like protein homolog lin-35)
- pha-4 (Defective pharyngeal development protein 4)
- svh-1 (Serine protease svh-1)
- let-23 (Receptor tyrosine-protein kinase let-23;receptor protein-tyrosine kinase)
- tam-1 (RING-type domain-containing protein)
- egl-15 (Myoblast growth factor receptor egl-15;receptor protein-tyrosine kinase)
- ets-4 (Transcription factor ets-4)
- csk-1 (Serine-threonine/tyrosine-protein kinase catalytic domain-containing protein;Tyrosine-protein kinase csk-1)
- tbx-35 (T-box transcription factor tbx-35)
- ccm-3 (Programmed cell death protein 10 homolog)
- pyr-1 (Glutamine-dependent carbamoyl-phosphate synthase)
- nfyb-1 (Nuclear transcription factor Y subunit nfyb-1)
- unc-101 (AP-1 complex subunit mu-1-I;MHD domain-containing protein)
- lev-11 (Levamisole resistant protein 11;Tropomyosin;Tropomyosin isoforms a/b/d/f;Tropomyosin isoforms c/e)
- rpl-37A (Large ribosomal subunit protein eL43)
- baf-1 (Barrier-to-autointegration factor 1)
